Organism: Homo sapiens
Source: Harmonizome dataset Sanger Dependency Map Cancer Cell Line Proteomics
Set type: cell line
Association: gene-cell line associations by differential expression of genes across cell lines
Measurement: protein expression by mass spectrometry

Higher abundance (98):
SLC1A5, NDFIP2, TEX2, SEC61B, TMED5, FAM3C, GALNT1, CSTF3, LRRC8A, VN1R110P, TMEM33, SCUBE1, SDCBP, RNF213, SERINC1, PRPF8, APLP2, ZNF185, NUDT19, TAX1BP1, ITGA6, ARL6IP1, TMBIM6, TRPM4, PTPN1,
RAB14, STT3A, DAD1, LPCAT2, LAPTM5, CHP1, ATP2B2, BCAT2, EFNB1, AP2M1, NDUFAB1, HS1BP3, SIGMAR1, TSPAN3, ATP1A1, SPTLC1, CD63, RAP2B, PODXL, KCNN4, SLC25A5, TNFRSF10B, GNG10, KRT17, TOMM40,
ZNF248, SPCS3, HSD17B12, METTL14, KRT24, LPCAT4, AK6, TNFRSF21, ACTN2, OXA1L, PLXNA1, FOXRED1, MESTP1, XRN1, SLIT1, KRT5, PPL, THEM6, ITM2B, DHRS1, SYPL1, PEX14, ULBP2, EYA1, CAV1,
CYP2S1, RAB35, SEC11A, ERAP2, BRINP1, CAPN7, CAPZB, DSG2, ESYT1, TMEM59, TMED2, PLEKHG3, F3, CD58, CLPTM1, DHRS9, APMAP, KRT13, COL17A1, ACTA1, SLC2A1, ATP1B3, TM9SF4

Lower abundance (98):
- MXRA7 (matrix remodeling associated 7)
- UBA5 (ubiquitin like modifier activating enzyme 5)
- CCDC73 (coiled-coil domain containing 73)
- TRIM59 (tripartite motif containing 59)
- MIEN1 (migration and invasion enhancer 1)
- UNC119 (unc-119 lipid binding chaperone)
- RP9 (RP9 pre-mRNA splicing factor)
- DNPH1 (2'-deoxynucleoside 5'-phosphate N-hydrolase 1)
- HAGH (hydroxyacylglutathione hydrolase)
- TP53BP2 (tumor protein p53 binding protein 2)
- MED14 (mediator complex subunit 14)
- SNRPB2 (small nuclear ribonucleoprotein polypeptide B2)
- ZC3H7B (zinc finger CCCH-type containing 7B)
- ZMYM3 (zinc finger MYM-type containing 3)
- LENG1 (leukocyte receptor cluster member 1)
- RELL1 (RELT like 1)
- IFT140 (intraflagellar transport 140)
- AMDHD2 (amidohydrolase domain containing 2)
- TSNAX (translin associated factor X)
- MORC4 (MORC family CW-type zinc finger 4)
- SRP14 (signal recognition particle 14)
- TRPT1 (tRNA phosphotransferase 1)
- ITPA (inosine triphosphatase)
- CLIP2 (CAP-Gly domain containing linker protein 2)
- TRMT11 (tRNA methyltransferase 11)
- FN3KRP (fructosamine 3 kinase related protein)
- SUGP2 (SURP and G-patch domain containing 2)
- HMBS (hydroxymethylbilane synthase)
- NAA10 (N-alpha-acetyltransferase 10, NatA catalytic subunit)
- IFI35 (interferon induced protein 35)
- PALM (paralemmin)
- UFC1 (ubiquitin-fold modifier conjugating enzyme 1)
- TDRKH (tudor and KH domain containing)
- CORO7 (coronin 7)
- ACTA2 (actin alpha 2, smooth muscle)
- ARL3 (ARF like GTPase 3)
- MOCS2 (molybdenum cofactor synthesis 2)
- ZWINT (ZW10 interacting kinetochore protein)
- MIX23 (mitochondrial matrix import factor 23)
- EIF2B4 (eukaryotic translation initiation factor 2B subunit delta)
- MAP3K7 (mitogen-activated protein kinase kinase kinase 7)
- COBLL1 (cordon-bleu WH2 repeat protein like 1)
- WDR13 (WD repeat domain 13)
- GRIPAP1 (GRIP1 associated protein 1)
- PNPO (pyridoxamine 5'-phosphate oxidase)
- AFG2A (AAA ATPase AFG2A)
- NIF3L1 (NGG1 interacting factor 3 like 1)
- CDH11 (cadherin 11)
- WDR26 (WD repeat domain 26)
- NADSYN1 (NAD synthetase 1)
- HSP90AB3P (heat shock protein 90 alpha family class B member 3, pseudogene)
- WRAP73 (WD repeat containing, antisense to TP73)
- OSGEP (O-sialoglycoprotein endopeptidase)
- THAP11 (THAP domain containing 11)
- TRIM21 (tripartite motif containing 21)
- ZNF692 (zinc finger protein 692)
- UBE3A (ubiquitin protein ligase E3A)
- SF3A2 (splicing factor 3a subunit 2)
- SERF2 (small EDRK-rich factor 2)
- SYNPO (synaptopodin)
- C3 (complement C3)
- SCD5 (stearoyl-CoA desaturase 5)
- METTL3 (methyltransferase 3, N6-adenosine-methyltransferase complex catalytic subunit)
- PMF1 (polyamine modulated factor 1)
- CDC45 (cell division cycle 45)
- RABEPK (Rab9 effector protein with kelch motifs)
- PPP1R8 (protein phosphatase 1 regulatory subunit 8)
- TTN (titin)
- NAA15 (N-alpha-acetyltransferase 15, NatA auxiliary subunit)
- FNTA (farnesyltransferase, CAAX box, subunit alpha)
- NFATC2IP (nuclear factor of activated T cells 2 interacting protein)
- BNIP3L (BCL2 interacting protein 3 like)
- COL19A1 (collagen type XIX alpha 1 chain)
- VPS16 (VPS16 core subunit of CORVET and HOPS complexes)
- OAS3 (2'-5'-oligoadenylate synthetase 3)
- BTN2A1 (butyrophilin subfamily 2 member A1)
- ZNF318 (zinc finger protein 318)
- TSC22D4 (TSC22 domain family member 4)
- ARL2 (ARF like GTPase 2)
- GALNT6 (polypeptide N-acetylgalactosaminyltransferase 6)
- PIH1D1 (PIH1 domain containing 1)
- POLG2 (DNA polymerase gamma 2, accessory subunit)
- NR2C2AP (nuclear receptor 2C2 associated protein)
- SEC24D (SEC24 homolog D, COPII component)
- BKGD (beta-keto-L-gulonate decarboxylase)
- SNX2 (sorting nexin 2)
- CHCHD3 (coiled-coil-helix-coiled-coil-helix domain containing 3)
- GSKIP (GSK3B interacting protein)
- LYRM2 (LYR motif containing 2)
- MEF2D (myocyte enhancer factor 2D)
- NLRP1 (NLR family pyrin domain containing 1)
- PPP6R2 (protein phosphatase 6 regulatory subunit 2)
- TBCA (tubulin folding cofactor A)
- MSI2 (musashi RNA binding protein 2)
- PRPF38B (pre-mRNA processing factor 38B)
- MACF1 (microtubule actin crosslinking factor 1)
- PHF3 (PHD finger protein 3)
- OAS2 (2'-5'-oligoadenylate synthetase 2)

Set: BxPC-3
Human pancreatic adenocarcinoma cell line, established from a 61 year old human female. (Experimental Factor Ontology, EFO_0002709)
Link: https://cellmodelpassports.sanger.ac.uk/passports/SIDM00132
